Gene list: positive regulation of stress-activated protein kinase signaling cascade
Species: Homo sapiens
Database: Harmonizome dataset GO Biological Process Annotations
Description: Any process that activates or increases the frequency, rate or extent of signaling via the stress-activated protein kinase signaling cascade. (Gene Ontology, GO_0070304)
Link: http://amigo.geneontology.org/amigo/term/GO:0070304
Set type: biological process
Association: gene-biological process associations from curated gene annotations
Measurement: association by literature curation

Genes (122):
- TRAF6 (TNF receptor associated factor 6)
- CD27 (CD27 molecule)
- STK25 (serine/threonine kinase 25)
- MAP3K7 (mitogen-activated protein kinase kinase kinase 7)
- FZD10 (frizzled class receptor 10)
- FGF19 (fibroblast growth factor 19)
- TNFRSF11A (TNF receptor superfamily member 11a)
- VEGFA (vascular endothelial growth factor A)
- BMP2 (bone morphogenetic protein 2)
- SASH1 (SAM and SH3 domain containing 1)
- IL1B (interleukin 1 beta)
- FLT4 (fms related receptor tyrosine kinase 4)
- XDH (xanthine dehydrogenase)
- TNFSF11 (TNF superfamily member 11)
- MAP3K5 (mitogen-activated protein kinase kinase kinase 5)
- CCN2 (cellular communication network factor 2)
- ERCC6 (ERCC excision repair 6, chromatin remodeling factor)
- MAP3K1 (mitogen-activated protein kinase kinase kinase 1)
- EPHA4 (EPH receptor A4)
- DAB2IP (DAB2 interacting protein)
- PAK1 (p21 (RAC1) activated kinase 1)
- TNIK (TRAF2 and NCK interacting kinase)
- MAP3K21 (mitogen-activated protein kinase kinase kinase 21)
- MAP4K5 (mitogen-activated protein kinase kinase kinase kinase 5)
- SPAG9 (sperm associated antigen 9)
- GADD45A (growth arrest and DNA damage inducible alpha)
- SDCBP (syndecan binding protein)
- MAP3K6 (mitogen-activated protein kinase kinase kinase 6)
- MAGI3 (membrane associated guanylate kinase, WW and PDZ domain containing 3)
- DUSP22 (dual specificity phosphatase 22)
- TNF (tumor necrosis factor)
- GADD45G (growth arrest and DNA damage inducible gamma)
- MAP3K3 (mitogen-activated protein kinase kinase kinase 3)
- MAP3K11 (mitogen-activated protein kinase kinase kinase 11)
- BIRC7 (baculoviral IAP repeat containing 7)
- RIPK1 (receptor interacting serine/threonine kinase 1)
- TGFB2 (transforming growth factor beta 2)
- FZD8 (frizzled class receptor 8)
- ZNF622 (zinc finger protein 622)
- TIRAP (TIR domain containing adaptor protein)
- NRK (Nik related kinase)
- ZEB2 (zinc finger E-box binding homeobox 2)
- FZD5 (frizzled class receptor 5)
- FZD4 (frizzled class receptor 4)
- HMGCR (3-hydroxy-3-methylglutaryl-CoA reductase)
- EDN1 (endothelin 1)
- CDC42 (cell division cycle 42)
- SEMA4C (semaphorin 4C)
- MINK1 (misshapen like kinase 1)
- CCL19 (C-C motif chemokine ligand 19)
- DUSP19 (dual specificity phosphatase 19)
- TAOK1 (TAO kinase 1)
- PKN1 (protein kinase N1)
- TLR9 (toll like receptor 9)
- TRAF2 (TNF receptor associated factor 2)
- MAPK8IP2 (mitogen-activated protein kinase 8 interacting protein 2)
- RIPK2 (receptor interacting serine/threonine kinase 2)
- MAP2K7 (mitogen-activated protein kinase kinase 7)
- NOX1 (NADPH oxidase 1)
- CCR7 (C-C motif chemokine receptor 7)
- WNT7A (Wnt family member 7A)
- TLR6 (toll like receptor 6)
- SERPINF2 (serpin family F member 2)
- PYCARD (PYD and CARD domain containing)
- HACD3 (3-hydroxyacyl-CoA dehydratase 3)
- FCER1A (Fc epsilon receptor Ia)
- UNC5CL (unc-5 family C-terminal like)
- TAOK3 (TAO kinase 3)
- MAP3K4 (mitogen-activated protein kinase kinase kinase 4)
- EIF2AK2 (eukaryotic translation initiation factor 2 alpha kinase 2)
- MDFI (MyoD family inhibitor)
- MAP3K10 (mitogen-activated protein kinase kinase kinase 10)
- IL1RN (interleukin 1 receptor antagonist)
- DVL3 (dishevelled segment polarity protein 3)
- MAP3K2 (mitogen-activated protein kinase kinase kinase 2)
- LTBR (lymphotoxin beta receptor)
- MAP2K4 (mitogen-activated protein kinase kinase 4)
- HIPK2 (homeodomain interacting protein kinase 2)
- DIXDC1 (DIX domain containing 1)
- WNT7B (Wnt family member 7B)
- HRAS (HRas proto-oncogene, GTPase)
- SYK (spleen associated tyrosine kinase)
- ARL6IP5 (ARF like GTPase 6 interacting protein 5)
- MAPK8IP3 (mitogen-activated protein kinase 8 interacting protein 3)
- TPD52L1 (TPD52 like 1)
- PDCD10 (programmed cell death 10)
- DBNL (drebrin like)
- DVL2 (dishevelled segment polarity protein 2)
- VANGL2 (VANGL planar cell polarity protein 2)
- WNT16 (Wnt family member 16)
- CCL21 (C-C motif chemokine ligand 21)
- NOD1 (nucleotide binding oligomerization domain containing 1)
- LYN (LYN proto-oncogene, Src family tyrosine kinase)
- PLCB1 (phospholipase C beta 1)
- FZD7 (frizzled class receptor 7)
- PTK2B (protein tyrosine kinase 2 beta)
- TAOK2 (TAO kinase 2)
- TRAF4 (TNF receptor associated factor 4)
- AXIN1 (axin 1)
- NOD2 (nucleotide binding oligomerization domain containing 2)
- STK3 (serine/threonine kinase 3)
- MDFIC (MyoD family inhibitor domain containing)
- IL26 (interleukin 26)
- DAXX (death domain associated protein)
- TLR4 (toll like receptor 4)
- GADD45B (growth arrest and DNA damage inducible beta)
- CARD9 (caspase recruitment domain family member 9)
- MID1 (midline 1)
- MUL1 (mitochondrial E3 ubiquitin protein ligase 1)
- TLR3 (toll like receptor 3)
- DAB2 (DAB adaptor protein 2)
- IL1A (interleukin 1 alpha)
- EDA2R (ectodysplasin A2 receptor)
- WNT5A (Wnt family member 5A)
- MAP3K9 (mitogen-activated protein kinase kinase kinase 9)
- GAB1 (GRB2 associated binding protein 1)
- MAP4K2 (mitogen-activated protein kinase kinase kinase kinase 2)
- DUSP15 (dual specificity phosphatase 15)
- F2RL1 (F2R like trypsin receptor 1)
- MAP4K1 (mitogen-activated protein kinase kinase kinase kinase 1)
- ANKRD6 (ankyrin repeat domain 6)
- MAP3K20 (mitogen-activated protein kinase kinase kinase 20)
